Organism: Mus musculus
Source: Mouse Genome Informatics, Mammalian Phenotype annotations of single-gene genotypes

Genes whose perturbation gives this phenotype (3):
- Cth (cystathionine gamma lyase): Cth<tm1Liwu>/Cth<tm1Liwu> PMID:18948540; Cth<tm1Liwu>/Cth<+> PMID:18948540
- Gclm (glutamate-cysteine ligase, modifier subunit): Gclm<tm1Tdal>/Gclm<tm1Tdal> PMID:12384496
- Ggt1 (gamma-glutamyltransferase 1): Ggt1<tm1Zuk>/Ggt1<tm1Zuk> PMID:8755578

Phenotype: decreased circulating cysteine level
reduction in the amount per unit of blood of cysteine, a sulfur-containing amino acid that is propanoic acid with an amino group at position 2 and a sulfanyl group at position 3
Identifier: MP:0030626
Synonyms: reduced circulating cysteine level
Parent terms: is a decreased circulating amino acid level; is a decreased cysteine level; is a abnormal circulating cysteine level
